Organism: Saccharomyces cerevisiae S288C
Source: Saccharomyces Genome Database phenotype annotations

Genes whose perturbation gives this phenotype (1):
- STE3 (Ste3p): dominant negative, classical genetics PMID:2245911

Phenotype: pheromone-induced cell cycle arrest: decreased (WHWLQLKPGQPMY)
Parent terms: is a pheromone-induced cell cycle arrest: decreased
